# metal resistance: increased (zinc(2+))

Organism: Saccharomyces cerevisiae S288C
Source: Saccharomyces Genome Database phenotype annotations

Genes whose perturbation gives this phenotype (34):
- MAM3 (Mam3p): null, classical genetics, resistant to ZnCl2 PMID:18394190
- DAL81 (Dal81p): null, classical genetics, resistant to ZnCl2 PMID:18394190
- FUR4 (uracil permease): null, classical genetics, resistant to ZnCl2 PMID:18394190
- RIM21 (Rim21p): null, classical genetics, resistant to ZnCl2 PMID:18394190
- IZH3 (Izh3p): null, classical genetics PMID:15060275
- ATG7 (Atg7p): null, classical genetics, minimal medium (SD agar) PMID:21317551
- VPS30 (beclin 1): null, classical genetics, resistant to ZnCl2 PMID:18394190; null, classical genetics, minimal medium (SD agar) PMID:21317551
- ACO1 (aconitate hydratase ACO1): null, classical genetics, ZnCl2 (7mM) PMID:20858222
- PIF1 (DNA helicase PIF1): null, classical genetics, ZnCl2 (7mM) PMID:20858222; reduction of function, classical genetics, ZnCl2 (5mM) PMID:20858222
- SIT4 (type 2A-related serine/threonine-protein phosphatase SIT4): null, classical genetics, resistant to ZnCl2 PMID:18394190
- MED2 (Med2p): null, classical genetics, resistant to ZnCl2 PMID:18394190
- VAC8 (protein anchor VAC8): null, classical genetics, minimal medium (SD agar) PMID:21317551
- RIM9 (Rim9p): null, classical genetics, resistant to ZnCl2 PMID:18394190
- RIM20 (Rim20p): null, classical genetics, resistant to ZnCl2 PMID:18394190
- DFG16 (Dfg16p): null, classical genetics, resistant to ZnCl2 PMID:18394190
- WHI2 (Whi2p): null, classical genetics, resistant to ZnCl2 PMID:18394190
- ATG16 (Atg16p): null, classical genetics, minimal medium (SD agar), mutant is extremely tolerant of zinc PMID:21317551
- RIM13 (Rim13p): null, classical genetics, resistant to ZnCl2 PMID:18394190
- FET4 (Fet4p): null, classical genetics, resistant to ZnCl2 PMID:18394190
- SAP190 (Sap190p): null, classical genetics, resistant to ZnCl2 PMID:18394190
- ERP2 (Erp2p): null, classical genetics, resistant to ZnCl2 PMID:18394190
- SNX4 (Snx4p): null, classical genetics, minimal medium (SD agar), mutant is extremely tolerant of zinc PMID:21317551
- ATG8 (ubiquitin-like protein ATG8): null, classical genetics, minimal medium (SD agar), mutant is extremely tolerant of zinc PMID:21317551
- RIM101 (alkaline-responsive transcriptional regulator RIM101): null, classical genetics, resistant to ZnCl2 PMID:18394190
- ARO2 (bifunctional chorismate synthase/riboflavin reductase): null, classical genetics, resistant to ZnCl2 PMID:18394190
- COQ3 (hexaprenyldihydroxybenzoate methyltransferase): null, classical genetics, minimal medium (SD agar) PMID:21317551
- ATG12 (Atg12p): null, classical genetics, minimal medium (SD agar) PMID:21317551
- VPS8 (CORVET complex membrane-binding subunit VPS8): null, classical genetics, resistant to ZnCl2 PMID:18394190
- YAP1 (DNA-binding transcription factor YAP1): overexpression, classical genetics PMID:8360174
- ATG15 (triglyceride lipase ATG15): null, classical genetics, minimal medium (SD agar), mutant is extremely tolerant of zinc PMID:21317551
- IZH4 (Izh4p): null, classical genetics PMID:15060275
- AAT2 (aspartate transaminase AAT2): null, classical genetics, resistant to ZnCl2 PMID:18394190
- TAT1 (amino acid transporter TAT1): null, classical genetics, resistant to ZnCl2 PMID:18394190
- RIM8 (Rim8p): null, classical genetics, resistant to ZnCl2 PMID:18394190

Parent terms: is a metal resistance: increased
